GO term: microtubule motor activity
Species: Drosophila melanogaster
Database: Gene Ontology annotations
Description: A motor activity that generates movement along a microtubule, driven by ATP hydrolysis.
Identifier: GO:0003777
Synonyms: ATP-dependent microtubule motor activity
Parent terms: is a cytoskeletal motor activity; is a polypeptide conformation or assembly isomerase activity; is a ATP-dependent activity
Child terms with annotated genes: minus-end-directed microtubule motor activity (15); plus-end-directed microtubule motor activity (12)
Aspect: molecular function
Evidence codes: IBA biological aspect of ancestor; IDA direct assay; IEA electronic annotation; IKR key residues; IMP mutant phenotype; ISS sequence or structural similarity

Genes annotated directly (9):
- cana (CENP-ana): enables, IEA; ISS; ISS PMID:10893249
- cmet (CENP-meta): enables, IEA; ISS
- Dhc64C (Dynein heavy chain 64C): enables, IDA PMID:7962198; IEA
- nod (no distributive disjunction): enables, IMP PMID:2144792; IEA; IBA
- sub (subito): enables, IMP PMID:11973304; IEA; IBA
- neb (nebbish): enables, IEA; IBA; ISS PMID:9396743
- Khc-73 (Kinesin heavy chain 73): enables, IDA PMID:21169635; IEA; IBA
- Khc (Kinesin heavy chain): enables, IDA PMID:18347333; IDA PMID:19081075; IDA PMID:19921171; IEA
- Klp64D (Kinesin-like protein at 64D): enables, IMP PMID:30546012; IEA; IBA

Genes annotated directly: enables, IEA; IBA (10):
Klp3A Klp68D Klp59D Kif19A Klp59C Klp54D Klp10A pav cos Klp31E

Genes annotated directly: enables, IEA (9):
- Dhc98D (Dynein heavy chain at 89D)
- Kif3C (Kinesin family member 3C)
- kl-2 (male fertility factor kl2)
- kl-3 (male fertility factor kl3)
- Klp61F (Kinesin-like protein at 61F)
- Klp67A (Kinesin-like protein at 67A)
- Klp98A (Kinesin-like protein at 98A)
- ncd (non-claret disjunctional)
- unc-104 (uncoordinated-104)

Shown not to apply (2):
- CG14535 (uncharacterized protein): enables, ISS
- CG32318 (uncharacterized protein): enables, IKR PMID:21771717

Further genes annotated to more specific terms (9):
btv, CG3339, Dhc1, Dhc16F, Dhc36C, Dhc62B, Dhc93AB, Dnah3, kl-5
